Gene set: regulation of translational initiation (GO:0006446)
Species: Drosophila melanogaster
Database: FlyEnrichr library GO Biological Process GeneRIF
Set type: genes linked to the term through PubMed papers that mention both

Genes (17):
crc, eIF4G1, Fmr1, Mct1, spn-B, Cyfip, aub, Cbl, ana2, eIF1A, Thor, Gcn2, SAK, CycG, grk, eIF4E1, DENR
